Organism: Homo sapiens
Source: miEAA, GO Annotations indirect mature

microRNAs (156):
hsa-miR-372-5p, hsa-miR-6741-5p, hsa-miR-7155-3p, hsa-miR-4435, hsa-miR-3652, hsa-miR-548s, hsa-miR-7977, hsa-miR-378a-5p, hsa-miR-335-5p, hsa-miR-5693, hsa-miR-2116-5p, hsa-miR-143-5p, hsa-miR-744-5p, hsa-miR-328-3p, hsa-miR-7108-5p, hsa-miR-6843-3p, hsa-miR-3692-3p, hsa-miR-8052, hsa-miR-520d-3p, hsa-miR-302d-3p, hsa-miR-4677-5p, hsa-miR-125b-5p, hsa-miR-18a-3p, hsa-miR-129-5p, hsa-miR-520b-3p,
hsa-miR-5589-5p, hsa-miR-5698, hsa-miR-619-5p, hsa-miR-4722-3p, hsa-miR-4485-5p, hsa-miR-1268a, hsa-miR-4430, hsa-miR-4294, hsa-miR-4701-5p, hsa-miR-106b-5p, hsa-miR-6790-3p, hsa-miR-3115, hsa-miR-1184, hsa-miR-3135b, hsa-miR-371a-5p, hsa-miR-4708-5p, hsa-miR-20b-5p, hsa-miR-4639-3p, hsa-miR-526b-3p, hsa-miR-663b, hsa-miR-373-3p, hsa-miR-4433a-3p, hsa-miR-92a-3p, hsa-miR-4267, hsa-miR-324-3p,
hsa-miR-610, hsa-miR-6716-5p, hsa-miR-504-3p, hsa-miR-22-5p, hsa-miR-4770, hsa-miR-539-5p, hsa-miR-519d-3p, hsa-miR-93-5p, hsa-miR-7107-5p, hsa-miR-302a-3p, hsa-miR-4731-5p, hsa-miR-186-3p, hsa-miR-6787-3p, hsa-miR-588, hsa-miR-1268b, hsa-miR-100-5p, hsa-miR-193b-3p, hsa-miR-4251, hsa-miR-26b-3p, hsa-miR-122-5p, hsa-miR-26a-5p, hsa-miR-6506-5p, hsa-miR-153-3p, hsa-miR-6890-3p, hsa-miR-3663-5p,
hsa-miR-6747-3p, hsa-miR-6514-5p, hsa-miR-302c-3p, hsa-miR-6821-3p, hsa-miR-520g-3p, hsa-miR-302b-3p, hsa-miR-4309, hsa-miR-8082, hsa-miR-6727-3p, hsa-miR-17-5p, hsa-miR-373-5p, hsa-miR-19a-3p, hsa-miR-6789-3p, hsa-miR-4418, hsa-miR-508-3p, hsa-miR-4755-3p, hsa-miR-582-5p, hsa-miR-3136-3p, hsa-miR-943, hsa-miR-6505-5p, hsa-miR-6086, hsa-miR-616-5p, hsa-miR-34b-3p, hsa-miR-143-3p, hsa-miR-509-3-5p,
hsa-miR-5001-3p, hsa-miR-7853-5p, hsa-miR-520h, hsa-miR-7114-5p, hsa-miR-130b-3p, hsa-miR-3199, hsa-miR-4279, hsa-miR-377-5p, hsa-miR-520a-3p, hsa-miR-8055, hsa-miR-4668-5p, hsa-miR-4534, hsa-miR-6736-3p, hsa-miR-520c-3p, hsa-miR-2276-3p, hsa-miR-20a-5p, hsa-miR-6778-3p, hsa-miR-365b-5p, hsa-miR-371b-5p, hsa-miR-665, hsa-miR-6794-3p, hsa-miR-627-3p, hsa-miR-6088, hsa-miR-149-5p, hsa-miR-509-5p,
hsa-miR-3187-3p, hsa-miR-4740-3p, hsa-miR-548at-5p, hsa-miR-655-5p, hsa-miR-6848-3p, hsa-miR-6840-3p, hsa-miR-134-3p, hsa-miR-5089-5p, hsa-miR-1913, hsa-miR-1976, hsa-miR-365a-5p, hsa-miR-6131, hsa-miR-1289, hsa-miR-105-5p, hsa-miR-1304-3p, hsa-miR-302e, hsa-miR-3198, hsa-miR-4328, hsa-miR-7156-3p, hsa-miR-6499-3p, hsa-miR-106a-5p, hsa-miR-101-3p, hsa-miR-34c-5p, hsa-miR-512-3p, hsa-miR-7-5p,
hsa-miR-1304-5p, hsa-miR-26b-5p, hsa-miR-1234-3p, hsa-miR-520e-3p, hsa-miR-376a-3p, hsa-miR-372-3p

microRNA set: regulation of reactive oxygen species biosynthetic process (GO:1903426)
